GOBP_REGULATION_OF_OXIDATIVE_PHOSPHORYLATION
Mus musculus, MSigDB 2026.2.Mm, GO biological process

regulation of oxidative phosphorylation

Exact source: GO:0002082

Members (27):
Abcd1, Actn3, Ak4, Apoc3, Atp7a, Dnajc15, Etfrf1, Fmc1, Gm45837, Macroh2a1, Mlxipl, Myc, Myog, Ndufa4l2, Nupr1, Pink1, Ppif, Rhoa, Shmt2, Sirt3, Slc25a23, Slc25a33, Tefm, Tmem135, Tnf,
Uqcc2, Vcp
